Phenotype: Progressive alveolar ridge hypertrophy
Species: Homo sapiens
Database: Human Phenotype Ontology gene annotations
Identifier: HP:0009092
Synonyms: Increasing size of gum ridge; Progressive hypertrophy of alveolar process of jaw
Parent terms: is a Abnormal alveolar ridge morphology

Genes with this phenotype in their diseases (1):
- GNPTAB (N-acetylglucosamine-1-phosphate transferase subunits alpha and beta): mucolipidosis type II (OMIM:252500)
